BL6410 (BCOR)
Homo sapiens, Harmonizome dataset NURSA Protein Complexes

Set type: protein complex
Association: protein-protein complex associations by identification of protein in complex recovered using IP-MS
Measurement: protein complex by immuno-precipitation followed by mass spectrometry

Genes (166):
ACTG1, ACTG2, ADNP, AEBP1, ANKS3, BCAS2, BCOR, CBFA2T2, CDC5L, CHD4, CHD5, CPSF2, CPSF6, CRTAP, CUL2, DCD, DDB1, DDX17, DDX39A, DHX15, DIDO1, DLAT, DLST, DNAJA2, DNAJC21,
DOCK5, DOP1B, DPYSL2, DSP, EEF1A1, EEF1A2, EIF4A3, ELMO2, ELMO3, ENO1, EPRS1, EXOSC4, GAPDH, GATAD2A, GATAD2B, GCN1, GNS, GTF2I, GTF3A, GTF3C2, GTF3C3, GTF3C4, GTF3C5, GTPBP4, HCFC1,
HDAC1, HELLS, HNRNPR, HNRNPU, HSP90AB1, HSPA1B, HSPA1L, HSPA2, HSPA4L, HSPA5, HSPA6, HSPA8, HSPB1, ILF2, ILF3, IPO7, KARS1, KDM1A, KIF1A, KIF5C, KLHL24, KNSTRN, LARP1, LAS1L, LMNA,
LOC100131938, LRRC10, MARS1, MIDEAS, MTA2, MTA3, MTREX, MYH10, NDRG1, NPM1, NSUN2, NUCLEOLIN, NUDT21, NUP93, OGDH, P3H1, PABPC1, PABPC3, PARP1, PCBP1, PCBP2, PCM1, PCMTD1, PDCD10, PML,
PRPF19, PRUNE2, PUF60, RALGAPA1, RARS1, RBBP4, RBBP5, RBBP7, RBM26, RCOR1, RFC2, RPL13, RPL13A, RPL14, RPL19, RPL3, RPL4, RPL7A, RPL8, RPLP0, RPS2, RPS3, RPS3A, RPS4Y1, RPS8,
RSL1D1, RUVBL2, SACK1C, SCAF4, SF3B3, SKI, SKIL, SMAD4, SNRNP200, SOX13, SPDL1, SRPK1, STRBP, SYNCRIP, TACC1, TACC3, TANC2, TCOF1, TFG, TJP1, TJP2, TNRC6C, TOP2A, TRIM28, TRIM33,
TUBA1C, TUBA3E, TUBAL3, TUBB, TUBB2A, TUBB4B, TUBB6, U2AF1, UBA52, VIM, WRNIP1, XRCC6, YBX1, ZC3H11A, ZMYM3, ZNF787
